Steatorrhea
Homo sapiens, Enrichr library Jensen DISEASES

Set type: genes associated with a disease
Resource: http://diseases.jensenlab.org/

Genes (20):
- CFTR (CF transmembrane conductance regulator)
- SCT (secretin)
- CCK (cholecystokinin)
- NTS (neurotensin)
- GFPT1 (glutamine--fructose-6-phosphate transaminase 1)
- TMPRSS15 (transmembrane serine protease 15)
- GFPT2 (glutamine--fructose-6-phosphate transaminase 2)
- MLN (motilin)
- APOB (apolipoprotein B)
- CELA1 (chymotrypsin like elastase 1)
- INS (insulin)
- PRSS1 (serine protease 1)
- SERPINA1 (serpin family A member 1)
- CELA3B (chymotrypsin like elastase 3B)
- CBLIF (cobalamin binding intrinsic factor)
- SAR1B (secretion associated Ras related GTPase 1B)
- CLPS (colipase)
- CEL (carboxyl ester lipase)
- SST (somatostatin)
- PNLIP (pancreatic lipase)
